Phanerochaete chrysosporium RP-78: curated Gene Ontology annotations
Source: UniProt-GOA
Evidence codes: EXP inferred from experiment

extracellular region (cellular component, GO:0005576)
- e_gw1.11.1537.1 (4-O-methyl-glucuronoyl methylesterase 2): located in, EXP PMID:18854978
- e_gw1.18.61.1 (4-O-methyl-glucuronoyl methylesterase 1): located in, EXP PMID:18854978
